positive regulation of compound eye retinal cell apoptotic process
Drosophila melanogaster, Gene Ontology annotations

Any process that activates or increases the frequency, rate or extent of compound eye retinal cell apoptotic process.

Identifier: GO:1901694
Synonyms: up regulation of compound eye retinal cell apoptotic process; up-regulation of compound eye retinal cell apoptotic process; upregulation of compound eye retinal cell apoptotic process
Parent terms: is a positive regulation of apoptotic process; is a positive regulation of compound eye retinal cell programmed cell death; is a regulation of compound eye retinal cell apoptotic process
Regulates: positively regulates compound eye retinal cell apoptotic process
Aspect: biological process
Evidence codes: IGI genetic interaction; IMP mutant phenotype

Genes annotated directly (1):
- morgue (modifier of rpr and grim, ubiquitously expressed): involved in, IGI with Diap1 PMID:12021768; IMP PMID:12021768
